Gene set: MP_INCREASED_BODY_TEMPERATURE
Species: Mus musculus
Database: MSigDB 2026.2.Mm, Mammalian Phenotype Ontology
Description: greater than the level of heat natural to a living being
Exact source: MP:0005533

Members (44):
- Abcg1 (ATP binding cassette subfamily G member 1)
- Acot13 (acyl-CoA thioesterase 13)
- Adipoq (adiponectin, C1Q and collagen domain containing)
- Agrp (agouti related neuropeptide)
- Alg10 (ALG10 alpha-1,2-glucosyltransferase)
- Appl1 (adaptor protein, phosphotyrosine interaction, PH domain and leucine zipper containing 1)
- Bcat2 (branched chain aminotransferase 2, mitochondrial)
- Bscl2 (BSCL2 lipid droplet biogenesis associated, seipin)
- Camkk2 (calcium/calmodulin-dependent protein kinase kinase 2, beta)
- Cbl (Cbl proto-oncogene)
- Ccdc7a (coiled-coil domain containing 7A)
- Cidec (cell death-inducing DFFA-like effector c)
- Crtc3 (CREB regulated transcription coactivator 3)
- Gpd2 (glycerol phosphate dehydrogenase 2, mitochondrial)
- Gpr82 (G protein-coupled receptor 82)
- Hadh (hydroxyacyl-Coenzyme A dehydrogenase)
- Il6 (interleukin 6)
- Lgmn (legumain)
- Lnpep (leucyl/cystinyl aminopeptidase)
- Mchr1 (melanin-concentrating hormone receptor 1)
- Mgll (monoglyceride lipase)
- Mogat2 (monoacylglycerol O-acyltransferase 2)
- Nr1d1 (nuclear receptor subfamily 1, group D, member 1)
- Ntsr1 (neurotensin receptor 1)
- Pitx3 (paired-like homeodomain transcription factor 3)
- Plin3 (perilipin 3)
- Pparg (peroxisome proliferator activated receptor gamma)
- Prkar2b (protein kinase, cAMP dependent regulatory, type II beta)
- Ptpn1 (protein tyrosine phosphatase, non-receptor type 1)
- Rimoc1 (RAB7A interacting MON1-CCZ1 complex subunit 1)
- Ryr1 (ryanodine receptor 1, skeletal muscle)
- Serpine1 (serine (or cysteine) peptidase inhibitor, clade E, member 1)
- Sertad2 (SERTA domain containing 2)
- Sik3 (SIK family kinase 3)
- Slc27a5 (solute carrier family 27 (fatty acid transporter), member 5)
- Taar1 (trace amine-associated receptor 1)
- Tchp (trichoplein, keratin filament binding)
- Tgfb1 (transforming growth factor, beta 1)
- Thra (thyroid hormone receptor alpha)
- Thrb (thyroid hormone receptor beta)
- Timp3 (tissue inhibitor of metalloproteinase 3)
- Tnks (tankyrase, TRF1-interacting ankyrin-related ADP-ribose polymerase)
- Tph2 (tryptophan hydroxylase 2)
- Ucp1 (uncoupling protein 1 (mitochondrial, proton carrier))
